RNA accumulation: increased (methylglyoxal)
Saccharomyces cerevisiae S288C, Saccharomyces Genome Database phenotype annotations

Parent terms: is a RNA accumulation: increased

Genes whose perturbation gives this phenotype (1):
- SYM1 (ethanol metabolism protein): null, classical genetics, 3.5-fold increase in GPD1 mRNA levels in methylglyoxal-treated cells compared to a 1.6-fold increase PMID:36791826
